Relations of Homo sapiens TESK2 in curated interaction databases, through Pathway Commons

TESK2 interacts with AFDN (IntAct/BioGRID) [PMID 27173435]; AGAP1 (IntAct/BioGRID) [PMID 27173435]; AHSA1 (IntAct/BioGRID) [PMID 32707033]; ANKRD34A (IntAct/BioGRID) [PMID 27173435]; ARTN (HPRD) [PMID 9883723]; CACYBP (IntAct/BioGRID) [PMID 32707033]; CAD (IntAct/BioGRID) [PMID 32707033]; CAMSAP2 (IntAct/BioGRID) [PMID 27173435]; CBY1 (IntAct/BioGRID) [PMID 27173435]; CDC25B (IntAct/BioGRID) [PMID 27173435]; CDC25C (IntAct/BioGRID) [PMID 27173435]; CDC37 (IntAct/BioGRID) [PMID 25036637, 32707033]; CDK16 (IntAct/BioGRID) [PMID 27173435]; CFL1 (HPRD) [PMID 9655398]; CGN (IntAct/BioGRID) [PMID 27173435]; CHPF (IntAct/BioGRID) [PMID 32707033]; CPLANE1 (IntAct/BioGRID) [PMID 32707033]; CPVL (IntAct/BioGRID) [PMID 32707033]; DCLK1 (IntAct/BioGRID) [PMID 27173435]; DENND1A (IntAct/BioGRID) [PMID 27173435]; DENND4A (IntAct/BioGRID) [PMID 27173435]; DENND4C (IntAct/BioGRID) [PMID 27173435]; DEPDC1B (IntAct/BioGRID) [PMID 27173435]; DSTN (HPRD) [PMID 11418599]; E2F1 (BIND) [PMID 12808131].
TESK2 interacts with EDC3 (IntAct/BioGRID) [PMID 27173435]; EID1 (BioGRID) [PMID 26631746]; EIF4E2 (IntAct/BioGRID) [PMID 27173435]; FAM110A (IntAct/BioGRID) [PMID 27173435]; FAM110B (IntAct/BioGRID) [PMID 27173435]; FAM53C (IntAct/BioGRID) [PMID 27173435]; FKBP5 (IntAct/BioGRID) [PMID 25036637, 32707033]; GAB2 (IntAct/BioGRID) [PMID 27173435]; GCN1 (IntAct/BioGRID) [PMID 32707033]; GIGYF1 (IntAct/BioGRID) [PMID 27173435]; GIGYF2 (IntAct/BioGRID) [PMID 27173435]; HDAC4 (IntAct/BioGRID) [PMID 27173435]; HDAC7 (IntAct/BioGRID) [PMID 27173435]; HNF4A (BIND) [PMID 14988562]; HSP90AA1 (IntAct/BioGRID) [PMID 22939624, 25036637, 32707033]; HSP90AA5P (IntAct/BioGRID) [PMID 28514442, 33961781]; HSP90AB1 (IntAct/BioGRID) [PMID 22939624, 32707033]; HSP90AB2P (IntAct/BioGRID) [PMID 32707033]; HSP90AB4P (IntAct/BioGRID) [PMID 32707033]; ILVBL (IntAct/BioGRID) [PMID 32707033]; INPP5E (IntAct/BioGRID) [PMID 27173435]; IRS4 (IntAct/BioGRID) [PMID 32707033]; KCTD3 (IntAct/BioGRID) [PMID 27173435]; KIF13B (IntAct/BioGRID) [PMID 27173435]; KIF1C (IntAct/BioGRID) [PMID 27173435].
TESK2 interacts with KSR1 (IntAct/BioGRID) [PMID 27173435]; LARP1 (IntAct/BioGRID) [PMID 27173435]; LIMA1 (IntAct/BioGRID) [PMID 27173435]; LPIN3 (IntAct/BioGRID) [PMID 27173435]; LRFN1 (IntAct/BioGRID) [PMID 27173435]; MAGI1 (IntAct/BioGRID) [PMID 27173435]; MAP3K21 (IntAct/BioGRID) [PMID 27173435]; MAPKAP1 (IntAct/BioGRID) [PMID 27173435]; MAST3 (IntAct/BioGRID) [PMID 27173435]; MAX (BIND) [PMID 12808131]; MBD2 (IntAct) [PMID 27593931]; MELK (IntAct/BioGRID) [PMID 27173435]; MYC (BIND) [PMID 12808131]; NADK (IntAct/BioGRID) [PMID 27173435]; NAV1 (IntAct/BioGRID) [PMID 27173435]; NF1 (IntAct/BioGRID) [PMID 27173435]; PHLDB2 (IntAct/BioGRID) [PMID 27173435]; PI4KA (IntAct/BioGRID) [PMID 32707033]; PLEKHA5 (IntAct/BioGRID) [PMID 27173435]; PLEKHA7 (IntAct/BioGRID) [PMID 27173435]; POLR2B (IntAct/BioGRID) [PMID 32707033]; POLR3A (IntAct/BioGRID) [PMID 32707033]; PPM1H (IntAct/BioGRID) [PMID 27173435]; PTPN14 (IntAct/BioGRID) [PMID 27173435]; RAB3IP (IntAct/BioGRID) [PMID 27173435].
TESK2 interacts with RASAL2 (IntAct/BioGRID) [PMID 27173435]; RPTOR (IntAct/BioGRID) [PMID 27173435]; RTKN (IntAct/BioGRID) [PMID 27173435]; SFN (IntAct) [PMID 36931259]; SH3BP4 (IntAct/BioGRID) [PMID 27173435]; SH3PXD2A (IntAct/BioGRID) [PMID 27173435]; SH3RF3 (IntAct/BioGRID) [PMID 27173435]; SIPA1L1 (IntAct/BioGRID) [PMID 27173435]; SRGAP2 (IntAct/BioGRID) [PMID 27173435]; SRSF12 (IntAct/BioGRID) [PMID 27173435]; STARD13 (IntAct/BioGRID) [PMID 27173435]; SUGT1 (IntAct/BioGRID) [PMID 32707033]; SYDE1 (IntAct/BioGRID) [PMID 27173435]; TAF1 (BIND) [PMID 12808131]; TBC1D25 (IntAct/BioGRID) [PMID 27173435]; TESK1 (IntAct/BioGRID) [PMID 32707033]; TIAM1 (IntAct/BioGRID) [PMID 27173435]; UBR5 (IntAct/BioGRID) [PMID 32707033]; USP21 (IntAct/BioGRID) [PMID 27173435]; USP9Y (IntAct/BioGRID) [PMID 32707033]; YWHAB (IntAct/BioGRID/HPRD) [PMID 11555644, 28514442, 32707033, 33961781, 36931259]; YWHAE (IntAct/BioGRID) [PMID 32707033, 35271311, 36931259]; YWHAG (IntAct/BioGRID) [PMID 28514442, 32707033, 33961781, 36931259]; YWHAH (IntAct/BioGRID) [PMID 28514442, 32707033, 33961781, 36931259]; YWHAQ (IntAct/BioGRID) [PMID 28514442, 32707033, 33961781, 36931259].
TESK2 interacts with YWHAZ (IntAct/BioGRID) [PMID 32707033, 35271311, 36931259]; ZBTB1 (BioGRID) [PMID 24657165]; ZBTB21 (IntAct/BioGRID) [PMID 27173435]; ZNF638 (IntAct/BioGRID) [PMID 27173435].